spinal cord (part 9 of 13)
Mus musculus, Alliance of Genome Resources curated wild-type expression

Identifier: EMAPA:17577
Parent terms: part of central nervous system
Child terms with annotated genes: spinal cord floor plate (170); spinal cord lateral wall (1564); spinal cord roof plate (63); tail spinal cord (23); spinal cord meninges (141); spinal cord lumen (5); spinal cord central canal (38); spinal cord ependymal layer (7); spinal cord gray matter (279); spinal cord vascular element (22); spinal cord white matter (102); spinal cord region (164); cauda equina (4); spinal cord column (14)
Aspect: anatomical structure
Further genes annotated only to more specific terms: 707

Genes expressed here, continued:
- Srsf2: (TS21, RNA in situ) PMID:16033648; (TS27, RNA in situ) PMID:16033648
- Cyfip2: (TS28, RNA in situ) PMID:16602821; (TS23, RNA in situ) PMID:16602821; 1 more
- Med26: (TS28, RNA in situ) PMID:16602821; (TS23, RNA in situ) PMID:16602821
- Arhgap5: (TS23, RNA in situ) PMID:16602821; (TS22, RNA in situ) PMID:17953485; 2 more
- Slc47a1: (TS22, RNA in situ) PMID:14681479
- Hoxb8: (TS20, RNA in situ) PMID:8096483; (TS20, RNA in situ) PMID:7753831; 6 more
- Spef1: (TS28, knock-in reporter) PMID:24194600
- Retreg1: (TS28, northern) PMID:19838196
- Tdg: (TS26, RNA in situ) PMID:9794235; (TS22, RNA in situ) PMID:9794235
- Tuba1a: (TS24, RNA in situ) PMID:17584854
- Vmn1r26: (TS21, RNA in situ) PMID:16033648
- Dcc: (TS21, immunohistochemistry) PMID:12798294; (TS23, RNA in situ) PMID:16602821; 5 more
- Foxo4: (TS21, RNA in situ) PMID:15618518; (TS28, RNA in situ) PMID:16602821; 1 more
- Vegfb: (TS28, knock-in reporter) PMID:24194600; (TS28, RNA in situ) PMID:8602835; 3 more
- Msx1: (TS28, knock-in reporter) PMID:24194600; (TS21, RNA in situ) PMID:15618518; 2 more
- Srsf6: (TS21, RNA in situ) PMID:16033648; (TS27, RNA in situ) PMID:16033648
- Nfkbie: (TS27, RNA in situ) PMID:15618518
- Aldh1a3: (TS22, RNA in situ) PMID:14681479
- Taf4: (TS21, RNA in situ) PMID:11570813
- Slitrk4: (TS26, RNA in situ) PMID:19924824
- Krt5: (TS28, knock-in reporter) PMID:24194600
- Map1a: (TS26, western) PMID:11085878
- Id3: (TS21, RNA in situ) PMID:7655079; (TS21, RNA in situ) PMID:15618518; 6 more
- Dld: (TS22, RNA in situ) PMID:14681479; (TS22, RNA in situ) PMID:17626619
- Stx2: (TS28, knock-in reporter) PMID:24194600
- Msi2: (TS22, immunohistochemistry) PMID:11588182; (TS21, RNA in situ) PMID:16033648; 3 more
- Sema7a (sema domain, immunoglobulin domain (Ig), and GPI membrane anchor, (semaphorin) 7A): (TS23, RNA in situ) PMID:16602821; (TS22, RNA in situ) PMID:14681479; 1 more
- Dact3: (TS22, RNA in situ) PMID:16881060
- Chd7 (chromodomain helicase DNA binding protein 7): (TS20, knock-in reporter) PMID:17334657; (TS23, RNA in situ) PMID:16602821; 3 more
- Ca12: (TS22, RNA in situ) PMID:14681479; (TS22, RNA in situ) PMID:17626619
- Ripk3: (TS20, immunohistochemistry) PMID:21368761
- Gnb1l: (TS28, RT-PCR) PMID:14614146
- Smad1: (TS23, RNA in situ) PMID:9566949; (TS22, RNA in situ) PMID:14681479; 1 more
- Gria3: (TS26, immunohistochemistry) PMID:10531433
- Adar: (TS23, RNA in situ) PMID:16602821; (TS27, RNA in situ) PMID:16033648; 4 more
- Itln1: (TS28, immunohistochemistry) PMID:15222482
- Rhbdl3: (TS28, knock-in reporter) PMID:24194600; (TS28, RNA in situ) PMID:16602821
- Podxl: (TS22, RNA in situ) PMID:14681479
- Kif11 (kinesin family member 11): (TS22, RNA in situ) PMID:14681479
- Adamtsl4: (TS28, RT-PCR) PMID:12706885
- Egr2: (TS23, immunohistochemistry) PMID:26858598
- Frem1: (TS21, immunohistochemistry) PMID:17251066
- Slc29a1 (solute carrier family 29 (nucleoside transporters), member 1): (TS28, RNA in situ) PMID:16602821; (TS23, RNA in situ) PMID:16602821
- Dixdc1: (TS25, RNA in situ) PMID:16378754; (TS21, RNA in situ) PMID:15857680; 2 more
- Hnrnpll (heterogeneous nuclear ribonucleoprotein L-like): (TS27, RNA in situ) PMID:16033648
- Tdrkh: (TS27, RNA in situ) PMID:16033648; (TS21, RNA in situ) PMID:16033648
- Trim3: (TS27, RNA in situ) PMID:15618518; (TS28, knock-in reporter) PMID:24194600
- Ccrl2: (TS28, RNA in situ) PMID:16602821; (TS23, RNA in situ) PMID:16602821
- Tgfb1: (TS20, RNA in situ) PMID:2015789; (TS23, immunohistochemistry) PMID:9724050; 4 more
- Ccnt1: (TS28, RNA in situ) PMID:16602821; (TS23, RNA in situ) PMID:16602821
- Kctd15: (TS28, knock-in reporter) PMID:24194600
- Etv5: (TS28, RNA in situ) PMID:16602821; (TS27, RNA in situ) PMID:15618518; 2 more
- Akt2: (TS23, RNA in situ) PMID:16602821; (TS28, RNA in situ) PMID:16602821
- Spire1: (TS22, RNA in situ) PMID:15053972; (TS23, RNA in situ) PMID:20723621
- Phf20: (TS20, knock-in reporter) PMID:22072714
- Zbtb4: (TS28, knock-in reporter) PMID:24194600
- Slc31a1: (TS22, RNA in situ) PMID:14681479
- Foxc2: (TS28, RNA in situ) PMID:16602821
- Efs (embryonal Fyn-associated substrate): (TS28, RT-PCR)
- Gpd1: (TS22, RNA in situ) PMID:14681479
- 2700033N17Rik: (TS20, RNA in situ) PMID:29237115
- Dnm2: (TS28, RNA in situ) PMID:16602821; (TS27, RT-PCR) PMID:10398046; 3 more
- Mettl22: (TS28, knock-in reporter) PMID:24194600; (TS28, RNA in situ) PMID:16602821; 1 more
- Hoxd10: (TS23, RNA in situ) PMID:21267068; (TS20, RNA in situ) PMID:2569969; 4 more
- Wsb2: (TS28, knock-in reporter) PMID:24194600; (TS23, RNA in situ) PMID:21267068
- Synm: (TS25, immunohistochemistry) PMID:16817202; (TS28, immunohistochemistry) PMID:16817202; 3 more
- Mrpl15: (TS28, RNA in situ) PMID:16602821; (TS23, RNA in situ) PMID:16602821
- Kirrel2: (TS23, RNA in situ) PMID:21267068; (TS22, RNA in situ) PMID:15927725; 3 more
- Nme2 (NME/NM23 nucleoside diphosphate kinase 2): (TS23, RNA in situ) PMID:16082520; (TS26, RNA in situ) PMID:16082520; 1 more
- Gpx6: (TS22, RNA in situ) PMID:14681479
- Zfp788: (TS22, RNA in situ) PMID:14681479
- Fgf1: (TS23, RNA in situ) PMID:16602821; (TS28, RNA in situ) PMID:16602821; 4 more
- Tgs1: (TS21, RNA in situ) PMID:16033648
- Tdrd7: (TS27, RNA in situ) PMID:16033648; (TS21, RNA in situ) PMID:16033648
- Wnt9b: (TS24, RNA in situ) PMID:12573259; (TS23, RNA in situ) PMID:21267068; 1 more
- Megf10: (TS20, RT-PCR) PMID:19915564
- Mirg: (TS20, RNA in situ) PMID:29237115
- Rnf121: (TS28, knock-in reporter) PMID:24194600
- Mcm7: (TS28, RT-PCR); (TS22, RNA in situ) PMID:14681479
- Dag1: (TS28, RT-PCR); (TS24, immunohistochemistry) PMID:15351499
- Cox7a2l: (TS22, RNA in situ) PMID:14681479
- Pou6f1: (TS28, RNA in situ) PMID:16602821; (TS23, RNA in situ) PMID:16602821; 3 more
- Bdh1: (TS23, RNA in situ) PMID:21267068; (TS22, RNA in situ) PMID:14681479
- Zic4 (zinc finger protein of the cerebellum 4): (TS28, RNA in situ) PMID:16602821; (TS23, RNA in situ) PMID:16602821; 2 more
- Pkd1l2: (TS28, knock-in reporter) PMID:24194600
- Pcdh9: (TS28, knock-in reporter) PMID:24194600; (TS22, RNA in situ) PMID:14681479
- Dars1 (aspartyl-tRNA synthetase 1): (TS22, RNA in situ) PMID:14681479
- Npas1: (TS28, northern) PMID:9012850; (TS21, RNA in situ) PMID:15618518
- Cacng6: (TS23, RNA in situ) PMID:16602821; (TS28, RNA in situ) PMID:16602821
- Bmp1 (bone morphogenetic protein 1): (TS24, RNA in situ) PMID:8174772; (TS28, RNA in situ) PMID:16602821; 1 more
- Cyp4f13: (TS22, RNA in situ) PMID:14681479
- Luc7l3: (TS23, RNA in situ) PMID:16602821; (TS28, RNA in situ) PMID:16602821
- Rasa3: (TS28, knock-in reporter) PMID:24194600
- Mxd3 (Max dimerization protein 3): (TS21, RNA in situ) PMID:15618518; (TS20, RNA in situ) PMID:8521822
- Kif26b: (TS28, knock-in reporter) PMID:24194600
- Mbd3: (TS28, RNA in situ) PMID:16602821; (TS23, RNA in situ) PMID:16602821
- Psme3ip1: (TS23, RNA in situ) PMID:21267068
- Uck2: (TS22, RNA in situ) PMID:14681479
- Zscan22: (TS28, RNA in situ) PMID:16602821; (TS23, RNA in situ) PMID:16602821
- Tmem222: (TS28, knock-in reporter) PMID:24194600
- Psmc3 (proteasome (prosome, macropain) 26S subunit, ATPase 3): (TS22, RNA in situ) PMID:14681479
- Hdac10: (TS23, RNA in situ) PMID:21267068; (TS23, RNA in situ) PMID:16602821; 2 more
- Rspo2 (R-spondin 2): (TS23, RNA in situ) PMID:17035101; (TS23, RNA in situ) PMID:21267068; 1 more
- Tymp: (TS23, RNA in situ) PMID:16602821; (TS28, RNA in situ) PMID:16602821
- Tube1: (TS28, RNA in situ) PMID:16602821; (TS23, RNA in situ) PMID:16602821
- Gucy1b2: (TS20, RT-PCR) PMID:17954614
- Ube2u: (TS28, knock-in reporter) PMID:24194600
- Pde4a (phosphodiesterase 4A, cAMP specific): (TS22, RNA in situ) PMID:14681479
- Nhs (NHS actin remodeling regulator): (TS20, knock-in reporter) PMID:14564667
- Gpt (glutamic pyruvic transaminase, soluble): (TS22, RNA in situ) PMID:14681479
- Pkd1: (TS23, RNA in situ) PMID:16602821; (TS28, knock-in reporter) PMID:24194600; 2 more
- Mpzl1: (TS20, immunohistochemistry) PMID:17440960; (TS28, knock-in reporter) PMID:24194600
- Grem2: (TS20, knock-in reporter) PMID:9639362; (TS21, knock-in reporter) PMID:9639362; 1 more
- Tk1: (TS22, RNA in situ) PMID:14681479
- Sorbs1: (TS23, RNA in situ) PMID:21267068; (TS23, RNA in situ) PMID:16602821; 1 more
- Slc37a4: (TS22, RNA in situ) PMID:14681479
- Stx7: (TS23, RNA in situ) PMID:21267068
- Syt7: (TS22, RNA in situ) PMID:14681479
- Lsamp: (TS22, RNA in situ) PMID:14681479; (TS21, RNA in situ) PMID:39349721; 3 more
- Arl6: (TS20, RNA in situ) PMID:27170093; (TS21, RNA in situ) PMID:27170093
- Esf1: (TS20, RNA in situ) PMID:19243017
- Trim24: (TS20, RNA in situ) PMID:10525195; (TS22, RNA in situ) PMID:10525195
- Rpn2: (TS22, RNA in situ) PMID:14681479
- Atp5mf: (TS22, RNA in situ) PMID:14681479; (TS23, RNA in situ) PMID:16602821; 1 more
- Cr1l: (TS28, knock-in reporter) PMID:24194600; (TS28, RT-PCR)
- Grp: (TS22, RNA in situ) PMID:14681479
- Dusp1 (dual specificity phosphatase 1): (TS23, RNA in situ) PMID:16602821; (TS23, RNA in situ) PMID:21267068; 2 more
- Cnppd1: (TS28, knock-in reporter) PMID:24194600
- Trp53inp2: (TS21, RNA in situ) PMID:17238154; (TS20, RNA in situ) PMID:17238154
- Pofut2: (TS22, RNA in situ) PMID:12466854; (TS22, RNA in situ) PMID:14681479
- Rtn2 (reticulon 2 (Z-band associated protein)): (TS28, RNA in situ) PMID:14664809; (TS28, RNA in situ) PMID:16602821; 4 more
- Cyp26a1: (TS22, RNA in situ) PMID:14681479; (TS28, RT-PCR) PMID:9228041
- Nckap5: (TS23, RNA in situ) PMID:21267068
- Trpc3: (TS27, RNA in situ) PMID:17480026
- Atrn: (TS23, RNA in situ) PMID:21267068; (TS28, knock-in reporter) PMID:24194600
- Smpd3: (TS22, RNA in situ) PMID:14681479; (TS23, RNA in situ) PMID:21267068
- Ephb6: (TS23, RNA in situ) PMID:16602821; (TS22, RNA in situ) PMID:14681479; 1 more
- Ephb2: (TS22, RNA in situ) PMID:14681479; (TS28, RNA in situ) PMID:16602821; 3 more
- Mir23b: (TS20, RNA in situ) PMID:30578296
- Pde3b: (TS22, RNA in situ) PMID:14681479
- Zeb1: (TS28, immunohistochemistry) PMID:14643678; (TS28, RNA in situ) PMID:16602821; 2 more
- Cort: (TS28, RNA in situ) PMID:16602821; (TS23, RNA in situ) PMID:16602821
- Cfap298: (TS22, RNA in situ) PMID:12466854
- Barx2: (TS23, RNA in situ) PMID:21267068
- Dscam: (TS28, RNA in situ) PMID:12051741; (TS22, RNA in situ) PMID:11237714; 7 more
- Usp38: (TS28, knock-in reporter) PMID:24194600
- Slc35g1: (TS28, knock-in reporter) PMID:24194600
- Rfx2: (TS22, RNA in situ) PMID:14681479
- Iqub: (TS28, knock-in reporter) PMID:24194600
- Agl: (TS22, RNA in situ) PMID:14681479
- Gm5577: (TS23, RNA in situ) PMID:21267068
- Zfhx3: (TS23, RNA in situ) PMID:16602821; (TS21, RNA in situ) PMID:15618518; 2 more
- 9630010G10Rik: (TS23, RNA in situ) PMID:16602821; (TS28, RNA in situ) PMID:16602821
- Panx1: (TS23, RNA in situ) PMID:21267068
- P2rx4: (TS28, knock-in reporter) PMID:24194600; (TS23, RNA in situ) PMID:16602821; 1 more
- Dpp8: (TS28, western) PMID:19581630
- Dlx2: (TS22, RNA in situ) PMID:14681479
- Batf2: (TS23, RNA in situ) PMID:21267068
- Bak1: (TS28, RT-PCR)
- Cops2: (TS22, RNA in situ) PMID:14681479
- Mtmr2: (TS28, RT-PCR)
- Pcbp2: (TS21, RNA in situ) PMID:16033648; (TS27, RNA in situ) PMID:16033648
- Chrna6: (TS23, RNA in situ) PMID:16602821; (TS28, RNA in situ) PMID:16602821
- Tnc: (TS28, RNA in situ) PMID:16602821; (TS23, RNA in situ) PMID:16602821; 5 more
- Marveld2: (TS28, knock-in reporter) PMID:24194600
- Ctnna2: (TS20, RNA in situ) PMID:8174789; (TS22, RNA in situ) PMID:14681479; 2 more
- Ptp4a1: (TS26, RNA in situ) PMID:10194868; (TS23, RNA in situ) PMID:21267068; 3 more
- Tmem100 (transmembrane protein 100): (TS20, knock-in reporter) PMID:20848592
- Prpf3: (TS27, RNA in situ) PMID:16033648; (TS21, RNA in situ) PMID:16033648
- Tnmd: (TS25, RNA in situ) PMID:11357195
- Cfap92: (TS20, RNA in situ) PMID:15953540
- Maged1: (TS28, RT-PCR) PMID:12204258; (TS26, RT-PCR) PMID:12204258; 8 more
- E4f1: (TS22, RNA in situ) PMID:14681479
- Ccdc92: (TS28, knock-in reporter) PMID:24194600
- Hoxa5 (homeobox A5): (TS23, RNA in situ) PMID:21267068; (TS28, RT-PCR); 5 more
- 1700025G04Rik: (TS23, RNA in situ) PMID:21267068
- Thy1: (TS24, RNA in situ) PMID:15226823
- Rbm45: (TS21, RNA in situ) PMID:16033648; (TS27, RNA in situ) PMID:16033648
- Pigc: (TS22, RNA in situ) PMID:14681479
- Brd7: (TS21, RNA in situ) PMID:15618518; (TS23, RNA in situ) PMID:16602821; 1 more
- Atp5mc3: (TS22, RNA in situ) PMID:14681479
- Foxe3 (forkhead box E3): (TS22, RNA in situ) PMID:14681479
- Clybl: (TS22, RNA in situ) PMID:14681479; (TS28, knock-in reporter) PMID:24194600
- Sec23a: (TS28, RNA in situ) PMID:16602821; (TS23, RNA in situ) PMID:16602821
- E2f6: (TS28, RT-PCR) PMID:14614146; (TS22, RNA in situ) PMID:14681479
- Ap2b1: (TS22, RNA in situ) PMID:14681479; (TS28, RNA in situ) PMID:16602821; 1 more
- Smarca5: (TS21, RNA in situ) PMID:15618518; (TS22, RNA in situ) PMID:14681479
- Chchd3: (TS28, RNA in situ) PMID:16602821; (TS23, RNA in situ) PMID:16602821
- Scd1: (TS22, RNA in situ) PMID:14681479
- Dkk4: (TS23, RNA in situ) PMID:21267068; (TS22, RNA in situ) PMID:14681479
- Fbxl21: (TS28, knock-in reporter) PMID:24194600
- Bag3 (BCL2-associated athanogene 3): (TS28, knock-in reporter) PMID:24194600
- Tmem256: (TS28, knock-in reporter) PMID:24194600
- Phf6: (TS23, RNA in situ) PMID:21267068
- Akr1b1 (aldo-keto reductase family 1 member B): (TS22, RNA in situ) PMID:14681479
- Foxn2: (TS20, RNA in situ) PMID:12351180
- Cox6a1: (TS22, RNA in situ) PMID:14681479
- Cacng3: (TS28, RT-PCR); (TS23, RNA in situ) PMID:16602821; 1 more
- Gfra4: (TS28, RNA in situ) PMID:10860579; (TS27, RNA in situ) PMID:10860579; 2 more
- Tldc2: (TS28, RT-PCR) PMID:26668325
- Stip1: (TS26, immunohistochemistry) PMID:19760599; (TS22, immunohistochemistry) PMID:19760599
- Vstm2a: (TS23, RNA in situ) PMID:25826454
- Wars2: (TS22, RNA in situ) PMID:14681479
- Rpp25: (TS22, RNA in situ) PMID:14681479
- Kif5a (kinesin family member 5A): (TS23, RNA in situ) PMID:21267068; (TS23, RNA in situ) PMID:16602821; 2 more
- Rad54b: (TS22, RNA in situ) PMID:14681479
- Klc1: (TS28, RNA in situ) PMID:16602821; (TS23, RNA in situ) PMID:16602821; 1 more
- Hspa12b: (TS20, RNA in situ) PMID:19243017; (TS28, RNA in situ) PMID:16602821; 1 more
- Dnajc2: (TS28, RT-PCR)
- Bicdl1: (TS28, western) PMID:20360680
- Ppp6r2: (TS23, RNA in situ) PMID:21267068; (TS23, RNA in situ) PMID:16602821; 2 more
- Atp6v1b2: (TS22, RNA in situ) PMID:14681479; (TS23, RNA in situ) PMID:21267068
- Atp1a3: (TS24, RNA in situ) PMID:8203495; (TS28, knock-in reporter) PMID:24194600; 1 more
- Pomgnt1: (TS22, RNA in situ) PMID:14681479
- Lypd6b: (TS28, knock-in reporter) PMID:24194600
- Notch3: (TS21, RNA in situ) PMID:15882997; (TS23, RNA in situ) PMID:16602821; 3 more
- Emp3: (TS24, immunohistochemistry) PMID:9204931; (TS20, immunohistochemistry) PMID:9204931; 3 more
- Cdon: (TS28, RNA in situ) PMID:16602821; (TS23, RNA in situ) PMID:25826454; 1 more
- Cdo1: (TS22, RNA in situ) PMID:14681479
- Pde1b: (TS22, RNA in situ) PMID:17953485; (TS22, RNA in situ) PMID:14681479; 1 more
- Klhl18: (TS23, RNA in situ) PMID:21267068
- 9130024F11Rik: (TS22, RNA in situ) PMID:17953485; (TS22, RNA in situ) PMID:14681479
- Hmgb1: (TS26, RNA in situ) PMID:19741146; (TS21, RNA in situ) PMID:15618518; 2 more
- Hivep1: (TS21, RNA in situ) PMID:15618518; (TS27, RNA in situ) PMID:15618518
- Nudt11 (nudix hydrolase 11): (TS23, RNA in situ) PMID:21267068
- St8sia4: (TS21, RNA in situ) PMID:9499389; (TS23, RNA in situ) PMID:21267068; 1 more
- Anxa7: (TS21, immunohistochemistry) PMID:15819996
- Nacad: (TS23, RNA in situ) PMID:21267068
- Efna2: (TS23, RNA in situ) PMID:16602821; (TS22, RNA in situ) PMID:14681479; 2 more
- Slc12a5: (TS28, RT-PCR) PMID:17715129; (TS20, immunohistochemistry) PMID:23044470; 19 more
- Plrg1: (TS23, RNA in situ) PMID:21267068
- Penk: (TS28, RT-PCR); (TS28, knock-in reporter) PMID:24194600; 3 more
- Cadps: (TS24, immunohistochemistry) PMID:16506193; (TS23, RNA in situ) PMID:16602821; 2 more
- Sez6l: (TS23, RNA in situ) PMID:16602821; (TS23, RNA in situ) PMID:21267068; 1 more
- Rgmb: (TS22, immunohistochemistry) PMID:14985445; (TS20, RNA in situ) PMID:14749425; 4 more
- Mgst3: (TS23, RNA in situ) PMID:21267068; (TS22, RNA in situ) PMID:14681479
- Man2b1: (TS22, RNA in situ) PMID:14681479
- Ubash3a: (TS22, RNA in situ) PMID:12466854
- Nrp2: (TS23, RNA in situ) PMID:9331348; (TS23, RNA in situ) PMID:16602821; 3 more
- Cyb5d1: (TS28, knock-in reporter) PMID:24194600
- Sgk3: (TS22, RNA in situ) PMID:14681479
- Eif2ak1: (TS22, RNA in situ) PMID:14681479
- Gnao1: (TS28, knock-in reporter) PMID:24194600; (TS22, RNA in situ) PMID:14681479; 1 more
- Abr: (TS23, RNA in situ) PMID:16602821; (TS23, RNA in situ) PMID:21267068; 1 more
- Ptk7: (TS28, knock-in reporter) PMID:24194600
- Macf1: (TS22, RNA in situ) PMID:11514586; (TS22, RNA in situ) PMID:10601340; 6 more
- Ehmt2: (TS22, RNA in situ) PMID:14681479
- Dclk2: (TS22, RNA in situ) PMID:16869982; (TS22, RNA in situ) PMID:14681479; 1 more
- Ezh2: (TS28, RT-PCR); (TS22, RNA in situ) PMID:8861097; 1 more
- Synj1: (TS23, RNA in situ) PMID:21267068; (TS22, RNA in situ) PMID:12466854; 1 more
- Ces2g: (TS22, RNA in situ) PMID:14681479
- Spast: (TS22, RNA in situ) PMID:14681479; (TS28, knock-in reporter) PMID:24194600
- Ms4a1: (TS28, RNA in situ) PMID:16602821; (TS23, RNA in situ) PMID:16602821; 1 more
- Farsb: (TS22, RNA in situ) PMID:14681479; (TS23, RNA in situ) PMID:21267068
- Zfpm1: (TS22, RNA in situ) PMID:14681479
- Pkia: (TS28, RT-PCR); (TS22, RNA in situ) PMID:14681479; 1 more
- Irx3: (TS20, RNA in situ) PMID:19258013; (TS20, RNA in situ) PMID:11335133; 5 more
- Bub1b: (TS22, RNA in situ) PMID:14681479
- Map7: (TS23, RNA in situ) PMID:31391261
- Hnrnpdl: (TS27, RNA in situ) PMID:16033648; (TS21, RNA in situ) PMID:16033648; 3 more
- A2ml1: (TS28, RT-PCR) PMID:30899053
- Mir484: (TS22, RNA in situ) PMID:27378146
- Oxtr: (TS28, knock-in reporter) PMID:24194600
- Ccl7: (TS28, RNA in situ) PMID:16602821; (TS23, RNA in situ) PMID:16602821
- Foxc1: (TS20, RNA in situ) PMID:9545561
- Atic: (TS23, RNA in situ) PMID:16602821; (TS28, RNA in situ) PMID:16602821
- Ywhaz: (TS28, RT-PCR); (TS23, RNA in situ) PMID:16602821; 1 more
- Slc25a3: (TS22, RNA in situ) PMID:14681479
- Mars2 (methionine-tRNA synthetase 2 (mitochondrial)): (TS28, knock-in reporter) PMID:24194600
- Anks1: (TS28, knock-in reporter) PMID:24194600
- Flt3l: (TS23, RNA in situ) PMID:16602821; (TS28, RNA in situ) PMID:16602821
- Cybb: (TS28, RT-PCR)
- Ctif: (TS23, RNA in situ) PMID:21267068
- Gga1: (TS28, knock-in reporter) PMID:24194600
- C9orf72: (TS28, knock-in reporter) PMID:24194600
- Plat: (TS28, knock-in reporter) PMID:24194600
- Ccl12: (TS23, RNA in situ) PMID:16602821; (TS28, RNA in situ) PMID:16602821
- Gcnt1: (TS22, RNA in situ) PMID:14681479
- Atp5pb: (TS22, RNA in situ) PMID:14681479
- Nek7: (TS22, RNA in situ) PMID:14681479; (TS28, knock-in reporter) PMID:24194600
- Plxna1: (TS23, RNA in situ) PMID:16602821; (TS21, RNA in situ) PMID:10520994; 6 more
- Ccna2: (TS23, RNA in situ) PMID:16602821; (TS28, RNA in situ) PMID:16602821; 2 more
- Smu1: (TS28, RNA in situ) PMID:16602821; (TS23, RNA in situ) PMID:16602821
- Onecut3: (TS22, RNA in situ) PMID:14681479; (TS22, immunohistochemistry) PMID:39479525; 1 more
- Cenpu: (TS28, RNA in situ) PMID:23724000; (TS20, RNA in situ) PMID:23724000; 2 more
- Pdc: (TS23, RNA in situ) PMID:21267068
- Syt6: (TS22, RNA in situ) PMID:14681479; (TS22, RNA in situ) PMID:17953485
- B4galt6: (TS22, RNA in situ) PMID:14681479; (TS23, RNA in situ) PMID:21267068
- Ppm1h: (TS20, RNA in situ) PMID:19243017
- Snd1: (TS21, RNA in situ) PMID:16033648; (TS27, RNA in situ) PMID:16033648
- Gpr161: (TS23, RNA in situ) PMID:23332756; (TS20, RNA in situ) PMID:18250320; 1 more
- Foxi1: (TS22, RNA in situ) PMID:14681479
- Sdhd: (TS22, RNA in situ) PMID:17626619; (TS22, RNA in situ) PMID:14681479
- Ppp4r1: (TS23, RNA in situ) PMID:16602821; (TS28, RNA in situ) PMID:16602821
- Scg3: (TS23, RNA in situ) PMID:21267068; (TS28, RT-PCR)
- Fbxo42 (F-box protein 42): (TS23, RNA in situ) PMID:21267068
- Smad2: (TS23, RNA in situ) PMID:9566949; (TS20, immunohistochemistry) PMID:12799085; 1 more
- Fbxl20: (TS28, knock-in reporter) PMID:24194600
- Kifc3: (TS28, knock-in reporter) PMID:24194600
- Cilk1: (TS28, knock-in reporter) PMID:24194600
- Arf4: (TS23, RNA in situ) PMID:21267068
- Sdhc: (TS22, RNA in situ) PMID:14681479; (TS22, RNA in situ) PMID:17626619; 1 more
- Map1lc3a: (TS21, RNA in situ) PMID:18069693
- Psd: (TS23, RNA in situ) PMID:21267068; (TS28, RNA in situ) PMID:16707115
- Agtpbp1 (ATP/GTP binding protein 1): (TS23, RNA in situ) PMID:16602821; (TS28, RNA in situ) PMID:16602821
- mt-Atp6: (TS22, RNA in situ) PMID:14681479
- Omp: (TS28, RNA in situ) PMID:16602821; (TS23, RNA in situ) PMID:16602821; 1 more
- Carns1: (TS22, RNA in situ) PMID:14681479
- Neurod6 (neurogenic differentiation 6): (TS23, northern) PMID:7744035; (TS27, RNA in situ) PMID:15618518; 5 more
- Atoh8 (atonal bHLH transcription factor 8): (TS21, RNA in situ) PMID:15618518; (TS22, knock-in reporter) PMID:25578518
- Ptgfrn: (TS23, RNA in situ) PMID:25826454
- Flt3: (TS28, RNA in situ) PMID:16602821; (TS23, RNA in situ) PMID:16602821
- Slc6a11: (TS28, RT-PCR); (TS23, immunohistochemistry) PMID:24412234; 3 more
- Zfp704 (zinc finger protein 704): (TS28, RNA in situ) PMID:16602821; (TS23, RNA in situ) PMID:16602821
- Tead1: (TS21, RNA in situ) PMID:15618518
- Ppp4r3b: (TS28, RNA in situ) PMID:16602821; (TS23, RNA in situ) PMID:16602821
- Vps13a: (TS28, RNA in situ) PMID:16602821; (TS23, RNA in situ) PMID:16602821
- Hprt1: (TS28, RNA in situ) PMID:16602821; (TS22, RNA in situ) PMID:14681479; 1 more
- Nkd2: (TS23, RNA in situ) PMID:16602821; (TS28, RNA in situ) PMID:16602821
- Cacna1d (calcium channel, voltage-dependent, L type, alpha 1D subunit): (TS22, RNA in situ) PMID:19959638; (TS26, RNA in situ) PMID:19959638; 3 more
- Csmd2: (TS23, RNA in situ) PMID:21267068
- Klhl34: (TS23, RNA in situ) PMID:21267068
- Marcksl1: (TS28, RNA in situ) PMID:16602821; (TS22, RNA in situ) PMID:14681479; 1 more
- C1qtnf7: (TS28, knock-in reporter) PMID:24194600
- Slc29a4: (TS28, RT-PCR) PMID:17408864
- Me3: (TS22, RNA in situ) PMID:14681479
- Scrg1: (TS28, northern) PMID:11087671
- Fth1: (TS22, RNA in situ) PMID:14681479; (TS23, RNA in situ) PMID:16602821; 2 more
- Zcchc18: (TS27, RNA in situ) PMID:16033648; (TS20, RNA in situ) PMID:15939374; 2 more
- Ap1g1: (TS28, knock-in reporter) PMID:24194600
- Krr1: (TS21, RNA in situ) PMID:16033648
- Hoxb1: (TS21, RNA in situ) PMID:15618518
- Rbm39: (TS21, RNA in situ) PMID:16033648; (TS28, RNA in situ) PMID:16602821; 2 more
- Dvl2: (TS23, RNA in situ) PMID:16602821; (TS28, RNA in situ) PMID:16602821; 1 more
- Foxg1: (TS21, RNA in situ) PMID:15618518
- Khdrbs2: (TS21, RNA in situ) PMID:16033648; (TS27, RNA in situ) PMID:16033648
- Gsn: (TS28, RNA in situ) PMID:16602821; (TS23, RNA in situ) PMID:16602821
- Kcnip2: (TS27, RNA in situ) PMID:16112838
- Rybp (RING1 and YY1 binding protein): (TS24, immunohistochemistry) PMID:16055728
- Ttc28: (TS23, RNA in situ) PMID:16602821; (TS28, RNA in situ) PMID:16602821
- Lck: (TS20, immunohistochemistry)
- Junb: (TS28, knock-in reporter) PMID:24194600
- Prlr (prolactin receptor): (TS28, RT-PCR)
- Cxcl15 (C-X-C motif chemokine ligand 15): (TS23, RNA in situ) PMID:16602821; (TS28, RNA in situ) PMID:16602821
- Hoxb5: (TS21, RNase protection) PMID:1989904; (TS20, western) PMID:1353982; 11 more
- Tor1b: (TS28, western) PMID:20015956; (TS26, western) PMID:20015956
- Zfp52: (TS23, RNA in situ) PMID:21267068
- Id1: (TS20, RNA in situ) PMID:1426618; (TS20, RNA in situ) PMID:1361374; 6 more
- Tacc1: (TS22, immunohistochemistry) PMID:16496324; (TS20, immunohistochemistry) PMID:16496324; 1 more
- Eya2: (TS20, RNA in situ) PMID:9006082
- Ip6k2: (TS22, RNA in situ) PMID:14681479
- Rab18: (TS28, RNA in situ) PMID:16602821; (TS23, RNA in situ) PMID:16602821
- Serpinb2: (TS23, RT-PCR) PMID:8902998
- Tgfbi: (TS23, RNA in situ) PMID:16602821; (TS28, RNA in situ) PMID:16602821
- Trpv2: (TS23, RNA in situ) PMID:21267068
- Tubb5: (TS28, RT-PCR)
- Pold1: (TS22, RNA in situ) PMID:14681479
- Sf3b3: (TS21, RNA in situ) PMID:16033648; (TS27, RNA in situ) PMID:16033648
- Mast3: (TS28, knock-in reporter) PMID:24194600
- Hhip (Hedgehog-interacting protein): (TS20, RNA in situ) PMID:10050855
- Ech1: (TS22, RNA in situ) PMID:14681479
- Ascl1: (TS28, RNA in situ) PMID:8217843; (TS28, RNA in situ) PMID:16602821; 9 more
- St3gal3: (TS22, RNA in situ) PMID:14681479
- Sh3bgr: (TS22, RNA in situ) PMID:14681479
- Hcrtr1 (hypocretin (orexin) receptor 1): (TS28, RT-PCR)
- Kctd13: (TS23, RNA in situ) PMID:16602821; (TS28, RNA in situ) PMID:16602821
- Ranbp3: (TS27, RNA in situ) PMID:16033648; (TS21, RNA in situ) PMID:16033648
- Etfdh: (TS22, RNA in situ) PMID:14681479
- Prdx6: (TS28, western) PMID:25975898; (TS24, immunohistochemistry) PMID:25975898; 5 more
- Tbata: (TS23, RNA in situ) PMID:16602821; (TS28, RNA in situ) PMID:16602821
- Lama5 (laminin, alpha 5): (TS28, knock-in reporter) PMID:24194600
- St7: (TS23, RNA in situ) PMID:21267068
- Naip6: (TS22, RT-PCR) PMID:11030753; (TS28, RT-PCR) PMID:11030753; 1 more
- Eif4e3: (TS23, RNA in situ) PMID:16602821; (TS28, RNA in situ) PMID:16602821
- C130073F10Rik: (TS23, RNA in situ) PMID:21267068
- Zscan21 (zinc finger and SCAN domain containing 21): (TS21, RNA in situ) PMID:15618518
- Prkcg: (TS28, RT-PCR)
- Sstr3 (somatostatin receptor 3): (TS28, RT-PCR)
- Prkab1: (TS28, immunohistochemistry) PMID:10098881; (TS28, knock-in reporter) PMID:24194600
- Frk: (TS28, RT-PCR)
- Guca1a: (TS28, RNA in situ) PMID:16602821; (TS23, RNA in situ) PMID:16602821
- Erf: (TS28, knock-in reporter) PMID:24194600; (TS26, RNA in situ) PMID:19741146; 1 more
- Ilf3: (TS21, RNA in situ) PMID:16033648; (TS27, RNA in situ) PMID:16033648
- Fam114a2: (TS22, RNA in situ) PMID:14681479
- Trip13: (TS28, knock-in reporter) PMID:24194600
- Nrxn1: (TS25, RT-PCR) PMID:9223334; (TS23, RNA in situ) PMID:21267068; 4 more
- Twf2: (TS22, RNA in situ) PMID:14681479
- Ppp2r5b: (TS23, RNA in situ) PMID:21267068
- Igf2r: (TS28, RT-PCR)
- Gipc1: (TS22, immunohistochemistry) PMID:10414980; (TS27, western) PMID:10414980
- Mesp1: (TS27, RNA in situ) PMID:15618518
- Cyp17a1: (TS26, immunohistochemistry) PMID:7588260; (TS20, immunohistochemistry) PMID:7588260; 1 more
- Pcp2: (TS28, RNA in situ) PMID:16602821; (TS23, RNA in situ) PMID:16602821
- Xpnpep3: (TS28, knock-in reporter) PMID:24194600
- Hacd3: (TS23, RNA in situ) PMID:16602821; (TS28, RNA in situ) PMID:16602821
- Senp2: (TS23, RNA in situ) PMID:16602821; (TS28, RNA in situ) PMID:16602821
- Fgf11 (fibroblast growth factor 11): (TS23, RNA in situ) PMID:16602821; (TS28, RNA in situ) PMID:16602821; 3 more
- Ugt2b34: (TS22, RNA in situ) PMID:14681479
- Ncbp3 (nuclear cap binding subunit 3): (TS28, knock-in reporter) PMID:24194600
- Manba (mannosidase, beta A, lysosomal): (TS22, RNA in situ) PMID:14681479
- Mc1r: (TS25, RNA in situ) PMID:29316344; (TS21, RNA in situ) PMID:29316344
- Gpr17: (TS28, knock-in reporter) PMID:24194600
- Pcp4: (TS28, RNA in situ) PMID:16602821; (TS22, RNA in situ) PMID:14681479; 2 more
- Nedd4: (TS26, knock-in reporter) PMID:19345204; (TS28, knock-in reporter) PMID:24194600; 3 more
- Gp1ba (glycoprotein 1b, alpha polypeptide): (TS20, RNA in situ) PMID:19243017
- Gale: (TS22, RNA in situ) PMID:14681479
- Ppfibp1: (TS23, RNA in situ) PMID:16602821; (TS28, RNA in situ) PMID:16602821
- Pik3c2b: (TS22, RNA in situ) PMID:14681479
- Prickle1: (TS21, RNA in situ) PMID:23420014
- Snapc1: (TS28, knock-in reporter) PMID:24194600
- Egf: (TS26, western) PMID:20133770; (TS23, western) PMID:20133770; 4 more
- Slc22a8: (TS22, RNA in situ) PMID:14681479
- Lamc1: (TS23, RNA in situ) PMID:16602821; (TS22, RNA in situ) PMID:14681479; 2 more
- Elk1: (TS22, RNA in situ) PMID:14681479
- Slc40a1: (TS28, knock-in reporter); (TS23, RNA in situ) PMID:21267068
- Pbk: (TS22, RNA in situ) PMID:14681479
- Fut4 (fucosyltransferase 4): (TS26, immunohistochemistry) PMID:23624942; (TS21, western) PMID:23624942; 4 more
- Csk: (TS28, knock-in reporter) PMID:24194600
- Clcn3: (TS20, RNA in situ) PMID:7665160
- Acta1: (TS28, RT-PCR)
- Atp6v0e2: (TS23, RNA in situ) PMID:21267068; (TS22, RNA in situ) PMID:14681479; 2 more
- Pura: (TS22, RNA in situ) PMID:14681479
- Ahcyl1 (S-adenosylhomocysteine hydrolase-like 1): (TS22, RNA in situ) PMID:14681479
- Sf3b1 (splicing factor 3b, subunit 1): (TS27, RNA in situ) PMID:16033648; (TS21, RNA in situ) PMID:16033648
- Intu: (TS28, RNA in situ) PMID:16602821; (TS23, RNA in situ) PMID:16602821
- Tbck: (TS28, knock-in reporter) PMID:24194600
- Ace: (TS28, RT-PCR)
- Sqstm1 (sequestosome 1): (TS28, RT-PCR); (TS21, RNA in situ) PMID:15618518; 1 more
- Gfod2: (TS28, knock-in reporter) PMID:24194600
- Kcnj5: (TS28, RT-PCR)
- Mlycd: (TS22, RNA in situ) PMID:14681479
